transport vesicle membrane
Mus musculus, Gene Ontology annotations

The lipid bilayer surrounding a transport vesicle.

Identifier: GO:0030658
Synonyms: constitutive secretory pathway transport vesicle membrane
Parent terms: is a cytoplasmic vesicle membrane; is a bounding membrane of organelle; part of transport vesicle
Child terms with annotated genes: ER to Golgi transport vesicle membrane (30); trans-Golgi network transport vesicle membrane (21); clathrin-sculpted glutamate transport vesicle membrane (7); cytoplasmic side of transport vesicle membrane (1); exocytic vesicle membrane (180)
Aspect: cellular component
Evidence codes: IEA electronic annotation; ISO sequence orthology; ISS sequence or structural similarity; TAS traceable author statement

Genes annotated directly (8):
- Ca4 (carbonic anhydrase 4): located in, IEA; ISO
- Lin7b (lin-7 homolog B, crumbs cell polarity complex component): located in, TAS; IEA
- Grin2b (glutamate receptor, ionotropic, NMDA2B (epsilon 2)): located in, TAS
- Lin7a (lin-7 homolog A, crumbs cell polarity complex component): located in, TAS; IEA
- Grin1 (glutamate receptor, ionotropic, NMDA1 (zeta 1)): located in, TAS
- Eef1ece2 (Eef1akmt4-endothelin converting enzyme 2 readthrough): located in, ISS; IEA
- Lin7c (lin-7 homolog C, crumbs cell polarity complex component): located in, TAS; IEA
- Ece2 (endothelin converting enzyme 2): located in, ISS; IEA

Genes annotated directly: located in, IEA (40):
- Abca12 (ATP-binding cassette, sub-family A member 12)
- Arfgef3 (ARFGEF family member 3)
- Cdc50a (cell division cycle 50 P4-ATPase accessory subunit A)
- Clcn3 (chloride channel, voltage-sensitive 3)
- Cpe (carboxypeptidase E)
- Dbh (dopamine beta hydroxylase)
- Dmbt1 (deleted in malignant brain tumors 1)
- Dnajc5 (DnaJ heat shock protein family (Hsp40) member C5)
- Dnajc5b (DnaJ heat shock protein family (Hsp40) member C5 beta)
- Ica1 (islet cell autoantigen 1)
- Itpr1 (inositol 1,4,5-trisphosphate receptor 1)
- Itpr2 (inositol 1,4,5-triphosphate receptor 2)
- Itpr3 (inositol 1,4,5-triphosphate receptor 3)
- Map6 (microtubule-associated protein 6)
- Pam (peptidylglycine alpha-amidating monooxygenase)
- Ptprn (protein tyrosine phosphatase receptor type N)
- Ptprn2 (protein tyrosine phosphatase receptor type N polypeptide 2)
- Rab11fip5 (RAB11 family interacting protein 5 (class I))
- Rab26 (RAB26, member RAS oncogene family)
- Rph3al (rabphilin 3A-like (without C2 domains))
- Scg3 (secretogranin III)
- Scgn (secretagogin, EF-hand calcium binding protein)
- Slc17a9 (solute carrier family 17, member 9)
- Slc18a1 (solute carrier family 18 (vesicular monoamine), member 1)
- Slc18a2 (solute carrier family 18 (vesicular monoamine), member 2)
- Slc18b1 (solute carrier family 18, subfamily B, member 1)
- Slc30a2 (solute carrier family 30 (zinc transporter), member 2)
- Slc30a5 (solute carrier family 30 (zinc transporter), member 5)
- Slc30a8 (solute carrier family 30 (zinc transporter), member 8)
- Sntb2 (syntrophin, basic 2)
- Sorl1 (sortilin-related receptor, LDLR class A repeats-containing)
- Spred2 (sprouty-related EVH1 domain containing 2)
- Syt1 (synaptotagmin I)
- Syt10 (synaptotagmin X)
- Syt3 (synaptotagmin III)
- Syt7 (synaptotagmin VII)
- Sytl4 (synaptotagmin-like 4)
- Tmed10 (transmembrane p24 trafficking protein 10)
- Tmem184a (transmembrane protein 184a)
- Vamp7 (vesicle-associated membrane protein 7)

Further genes annotated to more specific terms (213):
Bcl2l1, Svop, Mal2, Rassf9, Ap1s2, Syp, Sh3gl2, Rab10, Vti1b, Slc30a3, Prrt2, Sypl2, Atp6v1d, Synpr, Prrt1, Ap4b1, Rab5a, Syt12, Atr, Ap1s1, Oprk1, Syt5, Slc9b2, Atp6v1a, Gria1,
Rab3c, Syngr3, Rab3a, Sec31a, Ap1m2, Atp6v0e2, Cltc, Vamp3, Aftph, Mctp2, Slc5a7, Rab5b, Tmem163, Cltb, Sypl1, Cideb, Gabra2, Slc6a17, Furin, Gosr2, Gnb2, Stx6, Pef1, Slc17a6, Slc6a7,
Slc32a1, Atp6v1g2, Drd2, Ap1m1, Rac1, Tafa4, Srebf1, Rab14, Calm1, Tmem230, Sgta, Sec31b, Syndig1, Rab7, Unc13a, Rab11a, Snca, Syn1, Sv2a, Atp6v0a4, Atp6ap1, Sec24c, Dlg1, Atp6v0c, Slc17a5,
Atp6v1h, Dtnbp1, Sec23ip, Sema4c, Clba1, Slc2a3, Slc10a4, Apc, Pi4k2a, Slc6a9, Atp2b1, Uso1, Pdcd6, Rab35, Dgki, Sec16a, Vamp2, Arpc2, Mff, Otof, Slc35f1, Slc18a3, Slc4a8, Lamp1, Syn3,
Dmxl2, Syt9, Stx12, Mctp1, Sar1a, Kif1b, Slc6a2, Atp6v1f, Tmed7, Slc17a8, Doc2b, Oprd1, Atp6ap1l, Snap29, Ap2b1, Borcs5, Syt8, Btbd8, Syngr2, Syt6, Srebf2, Stx7, Slc35g2, Syngr1, Atp6v1e1,
Unc13b, Septin8, Syt13, Ap1g1, Anxa5, Anp32e, Tprg1l, Calm2, Trpm7, Rab5c, Abcc8, Scamp5, Atp6v1b2, Synrg, Atp8a1, Sv2c, Clta, Sec23a, Dmd, Bin1, Sec22b, Sv2b, Sec24d, Gria2, Vamp1,
Ptprs, Rab11b, Ap1b1, Atp6v0d1, Lamp5, Syn2, Cbarp, Klhl12, Scamp1, Atm, Rab4b, Dlg2, Sec13, Cdk16, Amph, Sar1b, Rph3a, Slc22a2, Oca2, Rab2a, Stx1a, Atp6v1b1, Cplx3, Sec23b, Gng7,
Stx16, Stx17, Atp6v1c1, Vma21, Znrf1, Lrrk2, Prkn, Slc17a7, Wfs1, Doc2a, Ap1g2, Gad2, Syt2, Sec24a, Unc13c, Sec24b, Phaf1, Ap1s3, Rab3b, Ppt1, Atp6v1g1, Vti1a, Atp6v1g3, Syt11, Nrgn,
Gpr151, Gnao1, Calm3, Slc35d3, Atp6v0a1, Snapin, Rab27b, Atp6ap2, Rab4a, Scap, Phf24, Dnm1l, Sec16b
